sucrose:proton symporter activity
Sus scrofa, Gene Ontology annotations

Enables the transfer of a solute or solutes from one side of a membrane to the other according to the reaction: sucrose(out) + H+(out) = sucrose(in) + H+(in).

Identifier: GO:0008506
Synonyms: sucrose:hydrogen symporter activity
Parent terms: is a carbohydrate:proton symporter activity; is a sucrose:monoatomic cation symporter activity
Aspect: molecular function
Evidence codes: IBA biological aspect of ancestor; IEA electronic annotation; ISS sequence or structural similarity

Genes annotated directly (4):
- SLC45A3 (solute carrier family 45 member 3): enables, IBA; IEA
- SLC45A2 (solute carrier family 45 member 2): enables, IBA; IEA; ISS
- SLC45A1 (solute carrier family 45 member 1): enables, IBA
- SLC45A4 (solute carrier family 45 member 4): enables, IBA; IEA
